SNU349 KIDNEY
Homo sapiens, Enrichr library Cancer Cell Line Encyclopedia

Set type: genes highly expressed in a cancer cell line relative to other lines
Resource: https://portals.broadinstitute.org/ccle/home

Genes (267):
ABL1, ADAM12, ADAM3A, ADAM6, ADAMTS10, ADAMTS5, ADGB, ADORA1, AGRN, AKAP14, ALPL, AOX1, AP2A1, APLN, ATG9A, ATP13A2, BHMT2, BRSK1, C1QL1, C5orf46, CA9, CACNG8, CALR, CARMIL3, CCDC38,
CCDC7, CCDC80, CCDC91, CCN5, CCNYL2, CD68, CDC50A, CDH16, CDH4, CDK18, CDK2AP2, CEACAM19, CHST3, CNN2, COLGALT1, COXFA4L2, CTBP1-DT, DCAF12L1, DCLK2, DDX41, DEPP1, DGKD, DLX4, DMBX1, DMGDH,
DMTN, DNAH11, DNAJB13, DPY19L2, DYRK1B, EDIL3, EDN1, EDN2, EFNA2, EGLN3, EGOT, EMX2, ENPEP, EPHB1, FABP7, FAM186A, FAM217A, FAM218A, FCHSD1, FGF11, FKBP8, FOSL2, FTSJ1, GAREM2, GDF2,
GFRA1, GLS, GLYATL2, GPER1, GPR45, GPR83, GRID2, GRIN2A, HCG4, HNF1B, HOXD11, HSD17B14, HSPB2, IDUA, IFFO2, IFITM10, IGFBP5, IPO13, KCND1, KCNMA1, KCNMB1, KCNU1, KCTD11, KCTD16, KCTD4,
KLC3, KLHDC7A, KNDC1, KRTAP2-1, LFNG, LGI4, LINC00102, LINC01554, LINC03040, LOC100126784, LOC100129034, LOC100131434, LOC100133308, LOC100287576, LOC100289509, LOC100422737, LOC100499489, LOC100505540, LOC100506105, LOC100506385, LOC100506421, LOC100506498, LOC100506561, LOC100506757, LOC100506870,
LOC100507311, LOC100507487, LOC100507562, LOC151760, LOC283875, LOC285326, LOC285943, LOC286083, LOC338862, LOC340094, LOC402779, LOC440028, LOC729059, LOC729970, LPP-AS2, LRP1, LRRC37A3, LRRC4C, LRRN4CL, MAP3K7CL, MATN3, MDGA1, MGAT1, MMP24, MPP4,
MROH2A, MYOZ3, NCAM1, NCOR2, NDST1, NEGR1, NF2, NLGN4Y, NPB, NPR3, NUCB1, NXPH4, OLFML3, ONECUT3, OPTC, OS9, OTOF, PALM, PCDH10, PCDH20, PCDHA3, PCDHB10, PCDHB11, PCDHB12, PCDHB13,
PCDHB14, PCDHB16, PCDHB18P, PCDHB5, PCDHB7, PCDHB9, PDE11A, PDE6C, PDLIM7, PDZK1IP1, PGF, PGRMC2, PIK3IP1, PKD1L1-AS1, PLPPR2, PNCK, PORCN, POU6F1, PPP1R3B, PRB4, PRM3, PSG2, PSG5, PSORS1C1, PTCHD4,
PTGS1, PVR, QSOX1, RASD2, RNF151, RNF175, RNF215, SCTR, SDK1, SEMA5B, SERPING1, SFRP2, SFRP4, SHC2, SHISA9, SIK1, SIPA1L3, SIRPA, SLC19A4P, SLC2A1, SLC36A1, SLC38A5, SLC4A3, SLC6A17, SLC6A3,
SLC8A1, SLCO4C1, SLCO6A1, SMIM11, SOX1, SPATA25, SPINK1, SPINK13, SRRM3, SSC4D, SSMEM1, STAMBP, STAT2, SUGCT, SUGT1P1, SYNPO, TAFA2, TBC1D9B, TGFA, TIMD4, TLL2, TMCC1, TMEM91, TMEM92, TNFAIP6,
TNFSF9, TNS1, TRAM1L1, TSPAN16, TSPAN2, TSPAN9, TTLL6, TTYH3, TUBA4B, TUBB4A, TYW1, VEGFA, WNT5B, ZFAND2A, ZNF358, ZNF395, ZP1
